Childhood Oligodendroglioma
Homo sapiens, DisGeNET, all sources

UMLS: C0280475
Class: Neoplastic Process

Score 0.3 or more (7):
IDH1, IDH2, DTX1, GDNF, HES1, HEY1, GFOD3P

Score below 0.1, mostly text-mined (147):
TP53, CIC, MGMT, BRAF, EGFR, CDKN2A, GFAP, ATRX, BCL2, IGFBP2, TERT, FUBP1, CDKN2C, CTNNB1, GSTT1, IL2, MBP, MKI67, NOS1, NOS2, NOTCH2, PTEN, VEGFA, INA, OLIG2,
BICRA, MIB1, BEX2, MIR137, LOC110806263, ACLY, ACTB, AKT1, APC, CA9, CD34, CDKN2B, MAP3K8, CREB1, CSE1L, CSPG4, DAP, DAPK1, DCX, DES, DNASE1, ATN1, DSC3, DYRK1A, EMP3,
ENO2, EZH2, FGF2, FGFR1, FLT1, AFF2, FXN, GLUL, MSH6, H3-3A, H3-3B, HMGB1, HSPG2, HTC2, TNC, IL2RB, ITGA2B, LGALS1, MET, MT-CO2, PDGFRA, PIK3CA, PIK3CB, PIK3CD, PIK3CG,
PLG, POU3F1, PTAFR, PTGS2, PTPN6, PTPRZ1, RAC1, REST, SLC1A1, SLC9A1, SMARCA2, SMARCA4, SNCB, STAR, SULT1E1, SULT2A1, SYP, CNTN2, TNF, TP73, TYK2, UGT8, VIM, ZAP70, BTG2,
LHX3, H3C1, H3C4, H3C3, H3C6, H3C11, H3C8, H3C12, H3C10, H3C2, CUL3, TSC22D1, H3C7, GDF15, RIMS2, LRIG2, CCNO, MRPL28, MXD4, IGF2BP3, NES, ARPP21, HPSE, SUB1, MYT1L,
POT1, LRIG1, LATS2, GLS2, NXT1, NT5C, WT1-AS, ATAD2B, KIAA1549, BCAN, PARVG, SOX17, DERL1, ARHGAP24, MTDH, MAL2, CITED4, TBATA, TSPAN33, DUX4, H3P9, H3P10
